# regulation of histone acetylation (GO:0035065)

Organism: Mus musculus
Source: miEAA, GO Annotations indirect mature

microRNAs (2):
- mmu-miR-301b-3p
- mmu-miR-19b-3p
